Organism: Homo sapiens
Source: Harmonizome dataset Sanger Dependency Map Cancer Cell Line Proteomics
Set type: cell line
Association: gene-cell line associations by differential expression of genes across cell lines
Measurement: protein expression by mass spectrometry

Higher abundance (97):
- ABHD14B (abhydrolase domain containing 14B)
- ACTR2 (actin related protein 2)
- ANKRD27 (ankyrin repeat domain 27)
- ANP32E (acidic nuclear phosphoprotein 32 family member E)
- ARPC2 (actin related protein 2/3 complex subunit 2)
- ARPC5 (actin related protein 2/3 complex subunit 5)
- ATP6V1C1 (ATPase H+ transporting V1 subunit C1)
- ATXN10 (ataxin 10)
- ATXN7L3B (ataxin 7 like 3B)
- BID (BH3 interacting domain death agonist)
- BRD4 (bromodomain containing 4)
- CAPS (calcyphosine)
- CAT (catalase)
- CDK11B (cyclin dependent kinase 11B)
- CDK7 (cyclin dependent kinase 7)
- CHD1L (chromodomain helicase DNA binding protein 1 like)
- CHURC1 (churchill domain containing 1)
- CSF3 (colony stimulating factor 3)
- CST3 (cystatin C)
- CSTA (cystatin A)
- DDC (dopa decarboxylase)
- EEFSEC (eukaryotic elongation factor, selenocysteine-tRNA specific)
- ENSA (endosulfine alpha)
- EXOC8 (exocyst complex component 8)
- FGF2 (fibroblast growth factor 2)
- FILIP1L (filamin A interacting protein 1 like)
- FKBP5 (FKBP prolyl isomerase 5)
- GALK1 (galactokinase 1)
- GALK2 (galactokinase 2)
- GBE1 (1,4-alpha-glucan branching enzyme 1)
- GCA (grancalcin)
- GPATCH8 (G-patch domain containing 8)
- HEBP2 (heme binding protein 2)
- HLA-C (major histocompatibility complex, class I, C)
- HSP90AA4P (heat shock protein 90 alpha family class A member 4, pseudogene)
- HTT (huntingtin)
- IMPDH1 (inosine monophosphate dehydrogenase 1)
- INPP5F (inositol polyphosphate-5-phosphatase F)
- IRF2BP2 (interferon regulatory factor 2 binding protein 2)
- KAT8 (lysine acetyltransferase 8)
- KATNA1 (katanin catalytic subunit A1)
- LAMTOR3 (late endosomal/lysosomal adaptor, MAPK and MTOR activator 3)
- LOC102723922
- LOC105371474
- LRRFIP1 (LRR binding FLII interacting protein 1)
- LSM6 (LSM6 homolog, U6 small nuclear RNA and mRNA degradation associated)
- MAN2B1 (mannosidase alpha class 2B member 1)
- MAPK14 (mitogen-activated protein kinase 14)
- MARK2 (microtubule affinity regulating kinase 2)
- MATN2 (matrilin 2)
- MCAM (melanoma cell adhesion molecule)
- MEF2D (myocyte enhancer factor 2D)
- MGMT (O-6-methylguanine-DNA methyltransferase)
- MORC3 (MORC family CW-type zinc finger 3)
- MPST (mercaptopyruvate sulfurtransferase)
- MTAP (methylthioadenosine phosphorylase)
- MYCBP (MYC binding protein)
- MYLK (myosin light chain kinase)
- MYO9B (myosin IXB)
- NELFA (negative elongation factor complex member A)
- NFRKB (nuclear factor related to kappaB binding protein)
- OSTF1 (osteoclast stimulating factor 1)
- OTUD4 (OTU deubiquitinase 4)
- PCF11 (PCF11 cleavage and polyadenylation factor subunit)
- PGM2 (phosphoglucomutase 2)
- PPIL3 (peptidylprolyl isomerase like 3)
- PPIP5K2 (diphosphoinositol pentakisphosphate kinase 2)
- PTBP2 (polypyrimidine tract binding protein 2)
- PYCARD (PYD and CARD domain containing)
- RABGEF1 (RAB guanine nucleotide exchange factor 1)
- RAD51AP1 (RAD51 associated protein 1)
- RGS19 (regulator of G protein signaling 19)
- RNPEP (arginyl aminopeptidase)
- RNY3P9 (RNY3 pseudogene 9)
- RP2 (RP2 activator of ARL3 GTPase)
- SH3BGRL (SH3 domain binding glutamate rich protein like)
- SIKE1 (suppressor of IKBKE 1)
- SLC9A6 (solute carrier family 9 member A6)
- SRRM1 (serine and arginine repetitive matrix 1)
- TAF12 (TATA-box binding protein associated factor 12)
- TAGLN2 (transgelin 2)
- TATDN1 (TatD DNase domain containing 1)
- TBC1D5 (TBC1 domain family member 5)
- TNFAIP8 (TNF alpha induced protein 8)
- TPM3 (tropomyosin 3)
- TRAPPC8 (trafficking protein particle complex subunit 8)
- TTLL12 (tubulin tyrosine ligase like 12)
- TUBGCP2 (tubulin gamma complex component 2)
- UBE2Q1 (ubiquitin conjugating enzyme E2 Q1)
- UBLCP1 (ubiquitin like domain containing CTD phosphatase 1)
- UCHL5 (ubiquitin C-terminal hydrolase L5)
- USP16 (ubiquitin specific peptidase 16)
- VAMP8 (vesicle associated membrane protein 8)
- WDFY1 (WD repeat and FYVE domain containing 1)
- WDR37 (WD repeat domain 37)
- WDR4 (WDR4 tRNA N7-guanosine methyltransferase non-catalytic subunit)
- ZNF106 (zinc finger protein 106)

Lower abundance (98):
ABAT, ATP2A2, BRIX1, BRMS1, BUD31, CCDC9, CLN6, CPSF2, CXorf38, DNAH6, ECSIT, EFTUD2, EHD4, EMC2, EMC8, EPN3, EXOC7, EXOSC3, FLOT1, FXR2, GBA1, GIPC1, GNA11, GNG12, GNG7,
GRSF1, HLTF, HNRNPH3, HSCB, KIDINS220, KIF20A, KIFBP, KRT1, KRT23, LEMD2, LINC01600, LIPA, LOC105373961, MAD2L2, MED12, MED25, MRPL20, MRPL46, MRPL47, MRPS17, MYO1C, NR4A2, NUCB1, OFD1, OSBPL9,
PDSS2, PELP1, PGAM5, PIEZO1, POLDIP2, POLR2E, PRKAG1, PWP1, QPCTL, RAB21, RBM19, REEP5, RNF167, RPLP1, RUNX2, SDC1, SEC62, SERPINB1, SLC25A3, SLC29A2, SLC30A1, SLC39A10, SLITRK4, SNRPE, SPTLC1,
SRSF4, SRSF9, STRN3, TAF6, TCAF1, TDP2, TFIP11, TIPIN, TMED4, TMED7, TPD52L1, TRA2B, U2SURP, UBE4A, UBXN4, UCKL1, VAT1L, VMA22, ZBTB7A, ZDHHC13, ZFR, ZMPSTE24, ZNF280C

Set: SKM-1
Link: https://cellmodelpassports.sanger.ac.uk/passports/SIDM00380
